Organism: Homo sapiens
Source: miEAA, NPInter mature

microRNAs (13):
- hsa-miR-1253
- hsa-miR-1324
- hsa-miR-194-5p
- hsa-miR-21-3p
- hsa-miR-2278
- hsa-miR-3156-5p
- hsa-miR-3159
- hsa-miR-3167
- hsa-miR-421
- hsa-miR-4277
- hsa-miR-541-3p
- hsa-miR-802
- hsa-miR-876-3p

microRNA set: GAD1
